Organism: Gallus gallus
Source: Gene Ontology annotations
Aspect: biological process
Evidence codes: IBA biological aspect of ancestor; IEA electronic annotation

Genes annotated directly (1):
- ATP13A1 (ATPase 13A1): involved in, IBA; IEA

GO term: extraction of mislocalized protein from ER membrane
The removal of a mislocalized protein from the endoplasmic reticulum (ER) membrane.
Identifier: GO:0140569
Parent terms: is a extraction of mislocalized protein from membrane
